Curated Gene Ontology annotations of one organism
Evidence codes: ISS sequence or structural similarity

cytoplasm (cellular component, GO:0005737)
- mcrB (Methyl-coenzyme M reductase subunit beta): located in, ISS
- mcrA (Methyl-coenzyme M reductase subunit alpha): located in, ISS
- mcrG (Methyl-coenzyme M reductase subunit gamma): located in, ISS

coenzyme-B sulfoethylthiotransferase activity (molecular function, GO:0050524)
- mcrB: enables, ISS
- mcrA: enables, ISS
- mcrG: enables, ISS

Organism: Methanococcus vannielii
